GO term: anandamide 8,9 epoxidase activity
Species: Canis lupus familiaris
Database: Gene Ontology annotations
Description: Catalysis of the reaction: N-(5Z,8Z,11Z,14Z-eicosatetraenoyl)-ethanolamine + O2 + reduced [NADPH--hemoprotein reductase] = H+ + H2O + N-(8,9-epoxy-5Z,11Z,14Z-eicosatrienoyl)-ethanolamine + oxidized [NADPH--hemoprotein reductase].
Identifier: GO:0062187
Parent terms: is a anandamide epoxidase activity
Aspect: molecular function
Evidence codes: IEA electronic annotation

Genes annotated directly (1):
- CYP2D6: enables, IEA
